# OAW-42

Organism: Homo sapiens
Source: Harmonizome dataset GDSC Cell Line Gene Expression Profiles
Set type: cell line
Association: gene-cell line associations by differential expression of gene across cell lines
Measurement: gene expression by microarray

disease: cystoadenocarcinoma (Cell Line Ontology, CLO_0008229)

High expression (229):
GALNT11, NAT8, IFT56, NUP50, SLC25A15, COX5B, SLC6A12, SGK2, MPHOSPH8, COL4A3, AP2A2, COA3, SLC6A13, ARMC7, ATP6V0E1, LAMC1, ENTPD5, GGTLC1, PRODH2, GGT1, FGF18, HLA-DMB, GTF2E1, CHRD, PKNOX1,
NOS1, PLCXD1, SLC38A4, RGS14, CYP2C18, HOMER1, BCKDK, BMP7, UBA1, STX18, NDUFA2, PRRX2, CYP2C9, GLS, METTL9, RAF1, NME5, NDUFA3, TCN2, TCL1B, MGAT3, CARMIL1, SCN7A, ZC3HAV1, CDH16,
SPATS2, GNS, EFHC2, ZBTB10, MRPS31, ADAM2, POR, SLC3A1, TBCE, MECOM, CTNS, GPRC5C, SNX2, SYNE2, TUBGCP2, NBN, ATP6AP2, SLC7A9, APOM, SLC16A5, ANK1, CLDN16, KRT84, TNNI3, MGST3,
NLE1, ADM2, SLCO4A1, PREX2, ASB9, LMAN2, MFHAS1, PCCA, OSBPL11, RBPMS, ATP1B1, OSGIN2, SLC25A44, MICU1, DYNC2LI1, CASKIN2, DEFB1, ALDH8A1, SPTBN1, NR1H4, MRPL33, PAPOLA, FOXJ1, SPON1, LAMB1,
ATP6V1A, WWC1, KRT24, IBTK, SPTLC2, UXS1, CDR2L, IL2, RAB29, ERBB4, TMEM144, GDF11, ATP6V1H, SCIN, CWC25, AQP1, LAPTM4B, LIPC, SOD3, RBKS, ACSM3, LEFTY1, PAX8, SCUBE3, DDX52,
HLF, ANXA4, GPX3, KCNJ16, GPR143, MMP24, BCO1, COL4A4, CLSTN1, ZHX3, NDUFA13, EFHC1, NDUFS7, LRRC19, EPB41L5, MPC2, BLOC1S1, RAB13, HNF1B, FLRT3, LAMA5, ZNF148, SLC16A4, UQCRQ, RAPGEF3,
TERF1, NDFIP1, SKIL, PRODH, MSX1, AMDHD2, MFAP5, LCE2B, PDXK, CST8, CYP2B6, UTP14C, FERMT2, TMEM47, SCN2A, FGFR4, GSTM3, ARMC1, CDK16, SLC22A5, HIF1A, RAB11FIP2, HOOK1, ZDHHC14, BIRC7,
TOMM70, PCK1, SLC4A5, PHACTR4, HINT1, LAMTOR2, IDE, POLRMT, SNX4, MYLIP, SLC38A6, QPRT, ARFGEF1, MFGE8, S100A13, PRKAG1, SERPINA6, PRKAB1, ATP5F1E, ACVR1B, SLC17A5, ARSL, UQCRB, PMM1, CNPY2,
MAP3K12, SYT5, SAR1B, CTSC, CYRIB, CAPZA2, F2, TNFRSF10C, DMTN, MTHFR, MRPS7, CUL2, SOX17, MTX1, FXYD2, DECR1, RAB40B, PTH, CDC27, USP9X, PFDN5, PRKCA, OMP, NPLOC4, NDUFA7,
COX6C, FOLR1, PSMB4, SPA17

Low expression (163):
SECISBP2 N4BP1 PML MYO7A TOGARAM1 DERA UQCRH SLC9A5 POM121 PTCRA ZNF507 SRD5A1 NT5C MPZ ZNF232 TUBA4B COLEC10 LOC155060 TIPARP SLC39A8 LRRC41 SLC25A51 FOXJ3 PLP2 GOLT1B
CSTF2T TESK2 IL11 NNT GTPBP2 DCUN1D2 TRIM62 MAPK6 LY6G5C MRPS30 SLC2A9 ZNF197 CMAS SLC20A1 GRK5 KCTD12 MT1M YARS1 MINAR1 HPGD SLC12A6 HAP1 PLAC8 CDC42SE1 DBNDD2
H3C4 LPAR2 SULF1 ZNF302 SLC7A6 AFG2B MCF2L2 ARID1A PIM1 OXCT1 PRPSAP2 MPHOSPH6 DHX38 CNOT1 KARS1 FHOD1 LPA TBC1D4 PDPR MAG TSC1 RIOK3 KMO RUNX3 CELF2
GJC1 NEDD4 STARD5 TFEB TRAF2 SIRPB1 PPP1R12A SNRK NPY2R ZNF544 CPB2 GABRA2 PRKAG2 ACD HLA-A CBFB SARM1 MEX3C EP400 CEP83 LMBR1L THAP11 GOLGA1 BMI1 SLC3A2
CCDC91 PSME3IP1 PRPF39 WASHC3 GABPB1-IT1 ZNF26 PPCDC MTHFD2 SH2B3 MXI1 DMD RORA BBS7 MADCAM1 TCF4 ANKLE2 PRDM2 AK5 HIF3A CROCC CLMN KERA TMEM39B LHFPL6 MBD5
CNMD CCDC90B CHIC2 H2AC11 TSN PCDHB8 CYP2R1 NUDT7 KCNJ14 HHLA1 FJX1 GPR135 SMAD2 ATF3 HSPA1L FPGS MEIS2 CHRNA6 ERCC5 CALB2 LIN7C GIMAP6 MAP2 INSIG2 ANKH
ZNF280D ASNS RAMP1 ACYP2 UBE2D3 CLCN3 EAF2 PDCD4 SLIT1 SLC1A5 KIAA0040 WDR33 S100PBP
